GO term: regulation of transcriptional start site selection at RNA polymerase II promoter
Species: Canis lupus familiaris
Database: Gene Ontology annotations
Description: Any process that modulates the rate, frequency or extent of a process involved in the selection of the specific location within the template strand of an RNA polymerase II promoter for hybridization of the cognate ribonucleotides and formation of first phosphodiester bond within the nascent transcript.
Identifier: GO:0001178
Synonyms: regulation of transcription start site selection at RNA polymerase II promoter
Parent terms: is a regulation of transcription, start site selection; is a regulation of transcription initiation by RNA polymerase II
Regulates: regulates transcriptional start site selection at RNA polymerase II promoter
Aspect: biological process
Evidence codes: IEA electronic annotation

Genes annotated directly (1):
- PWWP2A (PWWP domain containing 2A): involved in, IEA
